# Low-Density Lipoproteins and Chemokines in Atherosclerosis

Organism: Homo sapiens
Source: Enrichr library Elsevier Pathway Collection
Set type: genes taking part in a curated pathway
Resource: http://www.transgene.ru/disease-pathways/

Genes (22):
- ITGB2 (integrin subunit beta 2)
- PPARG (peroxisome proliferator activated receptor gamma)
- LDLR (low density lipoprotein receptor)
- CCR2 (C-C motif chemokine receptor 2)
- ITGAM (integrin subunit alpha M)
- ITGAL (integrin subunit alpha L)
- ITGB1 (integrin subunit beta 1)
- ACAT1 (acetyl-CoA acetyltransferase 1)
- CD36 (CD36 molecule (CD36 blood group))
- CCL5 (C-C motif chemokine ligand 5)
- CX3CL1 (C-X3-C motif chemokine ligand 1)
- CCR5 (C-C motif chemokine receptor 5)
- CX3CR1 (C-X3-C motif chemokine receptor 1)
- TLR6 (toll like receptor 6)
- MYD88 (MYD88 innate immune signal transduction adaptor)
- SELP (selectin P)
- VCAM1 (vascular cell adhesion molecule 1)
- SELPLG (selectin P ligand)
- ICAM1 (intercellular adhesion molecule 1)
- LPL (lipoprotein lipase)
- CCL2 (C-C motif chemokine ligand 2)
- TLR4 (toll like receptor 4)
